Zbtb16 (zinc finger and BTB domain containing 16)
Mus musculus, RegNetwork

Targets (20):
- Atp6ap2 (ATPase, H+ transporting, lysosomal accessory protein 2)
- Ccna1 (cyclin A1)
- Cul3 (cullin 3)
- Dnmt1 (DNA methyltransferase 1)
- Gata2 (GATA binding protein 2)
- H4c14 (H4 clustered histone 14)
- Hdac1 (histone deacetylase 1)
- Helz (helicase with zinc finger domain)
- Hp1bp3 (heterochromatin protein 1, binding protein 3)
- Jup (junction plakoglobin)
- Keap1 (kelch-like ECH-associated protein 1)
- Lmnb1 (lamin B1)
- Nup153 (nucleoporin 153)
- Nup214 (nucleoporin 214)
- Nup88 (nucleoporin 88)
- Nup98 (nucleoporin 98)
- Satb1 (special AT-rich sequence binding protein 1)
- Skor1 (SKI family transcriptional corepressor 1)
- Top2a (topoisomerase (DNA) II alpha)
- Zbtb16 (zinc finger and BTB domain containing 16)
